Transcription factor: AHRR (aryl hydrocarbon receptor repressor)
Species: Homo sapiens
Database: ChEA3 tissue library, skin
Content: genes co-expressed with the factor in samples of this tissue

Co-expressed genes (300):
KANK2 RASA3 NFATC4 MAP3K12 TGFB1I1 MTSS2 TBX2 VASN EVC CLEC11A ALDH3B1 TBX3 CNTNAP1 CACNA1C SYDE1 HIC1 EXT1 TRIOBP PARVA CD248 UAP1L1 CITED2 DMPK ZCCHC24 ARMC9
TNS2 TWIST2 ZHX3 CLIP3 SCARF2 MXRA8 MRGPRF FBLN5 ANXA6 TRAM2 MRC2 CTD-2228K2.1 DAB2 ZBTB47 NUMBL CPXM2 ATP8B2 ADGRA2 LZTS2 SGSH PIP5K1C CSF1 PKN1 PCOLCE ALPK2
TNS3 EFEMP2 KCTD10 THY1 GPSM1 NAGLU CD99 P3H3 MEIS3 EVA1B RIN3 RAB3IL1 PCDH18 EMILIN1 CUEDC1 MYO1C DDR2 CREB3L1 EHD2 DAAM2 SLC39A13 MYLK CAPN5 STING1 ADAM33
GREM1 MTCL1 ENG TMEM119 LOXL1 APBB1 CYB5R3 FAM20C ADAMTS2 LAMB2 ANPEP AC008522.1 B3GNT9 TNFSF12 ATP10A SMPD1 TRIO SSTR1 FLOT1 IGFBP4 MASP1 PCDHGA12 BRI3 PDZRN3 IFFO1
AEBP1 DENND2B CTIF CTSA KIF7 FMN2 PLOD3 PCDHGB5 BAHCC1 RGMB FBXL7 TSPAN4 CHPF2 C1orf216 MICAL1 DIRAS1 LIMK1 CERCAM MVP MXD4 MGAT1 CCDC71L SLC27A1 ARHGEF25 MAN2B2
TMEM240 SPEG COL6A2 MAP1A COL6A3 PRKCA MYO9B PDGFRA CCBE1 DIP2C FARP1 RECK ATP6V0CP3 MGRN1 CCN1 MMP2 COLEC12 CLIP2 CEMIP PAMR1 RAB11FIP5 NRP1 OSBPL5 MYADM MAGED1
DSEL RCN3 FKBP10 RTL8C PCDHGC3 ADM LBH MKX PLEKHO1 COL6A1 RIPOR1 MAB21L1 COL1A2 DCLK2 BBS5 LAYN SYNJ2 SEPTIN11 GPR176 SELENOM SNX8 ANXA5 NAV2 LRP1 DENND5A
DRAM1 GYPC SORBS3 FBLN2 TCIRG1 SLC16A3 S1PR3 TLN1 AFAP1 PRR16 PLEKHA4 ADAMTS1 EMP3 RAB11FIP3 NAV1 MED15 PCDHGB7 ABL1 EMILIN2 CBX6 PDE4A MLLT1 ST3GAL2 PDGFRB PDLIM7
NCKAP5L NHERF2 TIMP2 CALHM2 BCAR1 NFIC FLNC WNT5A ATP2B4 THRA RBPMS SCAMP4 CAVIN1 PLIN3 HPS1 PLXND1 STC2 ARHGAP17 TPGS1 FLCN PPP1R12C NFASC CAVIN3 PRRX2 LMO7
RPS6KA2 CRTC1 MECP2 OAF ZC3H7B CDH11 TSPAN5 NID2 HOXA11 SEC24D IDUA SMARCC2 ZYX MYL9 S100A4 ADD1 MTCL2 CD99L2 ANXA11 AMPD2 SAMD11P1 LTBP3 AMOTL2 INPPL1 DKK3
BACE1 CDC42EP3 POFUT2 SSH1 COL12A1 SRPX DMWD GRK5 HABP4 KIAA1614 PLBD2 SSC5D USP35 TSHZ1 INF2 PAM PLEKHO2 LPAR1 KIRREL3 RUSC2 SECTM1 ARHGEF17 LRP3 FOXF2 GLIS2
LMOD1 SAPCD2P3 SPHK2 LPIN2 COL1A1 TECPR1 TBC1D17 LOXL2 FZD2 C14orf132 VAT1 CUL7 LOX MEGF8 ATOH8 GRIK2 PI4KA TMEM47 LMF2 NID1 SFXN3 ADCY6 BAG2 IRAG1 FBLN1
